Organism: Caenorhabditis elegans
Source: WormEnrichr library Coexpression Predicted GO Biological Process 2018
Set type: genes predicted for the term from their co-expression with genes already linked to it

Genes (177):
crt-1, zoo-1, phy-2, frm-2, twf-2, zipt-7.2, pat-4, nid-1, col-128, acn-1, exc-7, chw-1, lpr-4, crb-1, afd-1, myrf-1, asd-2, efn-2, F35H10.10, uig-1, hsp-3, lrp-1, ZC190.4, shn-1, F43B10.1,
ftt-2, dnj-7, alg-1, lin-42, sup-37, K02G10.5, eps-8, col-76, sqt-2, agmo-1, sup-12, mig-10, tsp-14, apl-1, lam-1, ptr-18, let-268, spc-1, egl-30, gldi-7, let-2, syg-1, rrc-1, ajm-1, sdpn-1,
sqt-3, sec-16A.2, vab-19, uggt-1, ptrn-1, mig-6, lgc-27, peb-1, madf-5, unc-82, tln-1, plx-2, dpy-31, B0198.3, zmp-2, pat-2, soc-2, pxn-2, spon-1, alp-1, C14B9.2, dpy-7, deb-1, epi-1, bre-1,
dlg-1, twk-11, dgn-1, ptr-4, nab-1, F11E6.8, unc-112, emb-9, pha-4, col-99, sqt-1, jac-1, sdha-1, F26A10.2, unc-6, glf-1, atf-2, ceh-20, cyn-5, lon-3, nhx-9, cdh-3, ldb-1, daf-6, R03E9.2,
dpy-3, F36H9.5, cysl-1, C14H10.3, lit-1, cwn-1, dre-1, set-30, ptr-1, eff-1, wrt-1, nsy-4, kin-20, dys-1, bus-8, toca-1, unc-5, jmjd-3.1, syg-2, pdi-2, W09D10.5, let-653, ebax-1, madd-2, unc-44,
atgp-1, let-805, T06A4.3, D1005.2, dpy-8, egl-44, lin-17, dep-1, unc-70, acy-3, mnr-1, dpy-2, klc-2, mlt-10, ile-2, strm-1, C38H2.2, T12E12.6, C05C8.7, T14G8.3, syd-2, lam-2, apa-2, cpt-4, dpy-18,
T04B8.5, hlb-1, bus-4, egl-15, clec-78, Y105E8B.9, unc-52, grdn-1, unc-83, qua-1, lin-1, blmp-1, unc-53, dhp-2, lrch-1, mig-15, lpr-6, bicd-1, dpy-11, rgl-1, sym-2, lon-8, let-4, grh-1, bus-24,
nstp-9, mboa-1

Set: peptidyl-proline hydroxylation to 4-hydroxy-L-proline (GO:0018401)
